microRNA set: BCL7C
Species: Homo sapiens
Database: miEAA, miRTarBase mature

microRNAs (1):
- hsa-miR-155-5p
